Gene list: ZSCAN21 human tf ARCHS4 coexpression
Species: Homo sapiens
Database: Enrichr library ARCHS4 TFs Coexp
Set type: genes whose expression correlates most with the named gene across public RNA-seq samples
Resource: http://amp.pharm.mssm.edu/archs4

Genes (299):
ABCC5, AC007016.3, AC007383.6, AC016753.1, AC024060.1, AC079150.2, AC098828.3, ACTMAP, ACTR1B, ADAT2, AL645728.1, ALKBH1, AMIGO1, ANKRA2, ANKRD20A3P, ANKRD26P4, ASMTL, ATP6V1F, BAIAP2, BBS4, BCDIN3D, BCLAF3, BTBD8, C11orf98, C12orf76,
C8orf76, CENPV, CHRNA3, CHURC1-FNTB, CIAO3, CLYBL, CNKSR1, COQ10B, COQ10BP2, CTC-458A3.1, CTD-2046J7.1, CTD-2651B20.2, CTD-3066C23.1, CTH, CYB5R5, CYCS, CYP20A1, DCTN2, DGKG, DMAC2, DNER, DPF1, DUSP26, DUSP4, E2F6,
EBF3, EEF1A1P26, EFR3B, EIF2S2, EIF4G2, ELAVL1, ELF1, ELOBP1, EML6, ENOX1, ERAL1, ERCC3, ERCC8, ETV4, FAABTP, FAHD2CP, FAM151B, FAM168B, FAM177A1, FAM185A, FBXW2, FNTB, FXYD5, GAD1, GAPDHP1,
GAPDHP15, GAPDHP2, GAPDHP21, GAPDHP24, GAPDHP27, GAPDHP28, GAPDHP33, GAPDHP36, GAPDHP38, GAPDHP39, GAPDHP40, GAPDHP41, GAPDHP42, GAPDHP44, GAPDHP45, GAPDHP46, GAPDHP52, GAPDHP60, GAPDHP61, GAPDHP62, GAPDHP63, GAPDHP64, GAPDHP65, GAPDHP66, GAPDHP67,
GAPDHP68, GAPDHP69, GAPDHP70, GAPDHP71, GAPDHP73, GAPDHP75, GATB, GORASP1, GPKOW, GPN2, GPR173, GPRIN1, GRIK2, GRIN3A, GRM7, GRPEL2, GRPEL2P2, GUCA1A, HADHA, HAGHL, HEMK1, HIRIP3, HMGB1P13, HMGB1P8, HS6ST3,
HSD17B7P2, HSF2, HSPA12A, IFT27, KCNJ14, KICS2, KLHL25, KPTN, LGALS3, LIN7B, LRPAP1, LRRC49, LRRC57, LRRC8E, LZTS1, MACROD2, MAEA, MAP1LC3B, MAP2K3, MARS1, MCM8, METTL8, MMADHC, MOSMO, MPLKIP,
MRM1, MROH1, MRPL17, MRPL19, MT-ATP6, MTHFD2L, MTMR7, MTND3P25, NABP2, NAIF1, NAP1L4, NCAM1, NKAP, NME7, NONOP2, NOP56P2, NSMCE2, NUDT13, ORMDL1, OTUD6B, PANK3, PANX1, PEX12, PGGT1B, PIGL,
PIGU, PIH1D1, PLXNA1, PMM2, PNLIPP1, PNO1, POFUT3, POLR2C, PPCDC, PPIL4, PPP1R2, PPP2R5E, PPP6C, PRAG1, PROS1, PROS2P, PSMB1, PSMB4, PSMC1P11, PSMD11, PTPN9, PXMP2, QTGAL, RAB7A, RAE1,
RASA4B, RBM14-RBM4, RBM4, RFC2, RGPD1, RHNO1, RIMKLBP1, RNF26, RNPS1, RP1-6P5.2, RP11-1109M24.14, RP11-159J3.1, RP11-227H15.7, RP11-230C9.1, RP11-275I14.2, RP11-293I14.2, RP11-344H11.5, RP11-347H15.2, RP11-378G13.2, RP11-382A20.3, RP11-384C12.1, RP11-405A12.1, RP11-44N17.1, RP11-480I12.2, RP11-599B13.9,
RP11-616K22.1, RP11-762H8.2, RP4-814D15.2, RP5-1052M9.1, RPL21P121, RPL22L1, RPL34P1, RPS15AP12, RPS16P8, RPS7P12, RPS7P6, S100A6, SHISA8, SLC2A3P4, SLC32A1, SLC35E4, SLC67A2, SLCO4A1, SPCS1, SPRY2, SRFBP1, STN1, STRC, STX17, STX6,
SUMO1, SUV39H1, TADA1, TADA2A, TAF7, TAS2R19, TAS2R63P, TAS2R64P, TBC1D20, TMBIM6, TMED10, TMED10P1, TMED10P2, TMEM161B, TMEM161BP1, TMEM41A, TRIB2, TRIM39, TUBB8P9, UBAC1, UBE2K, UCHL1, UNC5C, USP4, USPL1,
VTA1, VTI1A, VTI1BP1, WASHC2EP, YARS2, YBEY, YIPF3, YIPF5, YY1AP1, ZC2HC1A, ZFP64, ZHX1-C8orf76, ZIK1, ZNF121, ZNF226, ZNF324B, ZNF346, ZNF383, ZNF420, ZNF468, ZNF491, ZNF540, ZNF71, ZNF84
